# oligosaccharide catabolic process

Organism: Dictyostelium discoideum
Source: Gene Ontology annotations
Aspect: biological process
Evidence codes: IBA biological aspect of ancestor

The chemical reactions and pathways resulting in the breakdown of oligosaccharides, molecules with between two and (about) 20 monosaccharide residues connected by glycosidic linkages.

Genes annotated directly: involved in, IBA (6):
manG, ctbsB, DDB_G0276365, ctbsA, DDB_G0287463, DDB_G0287465

Further genes annotated to more specific terms (1):
- DDB_G0283473 (hypothetical protein)

Identifier: GO:0009313
Synonyms: oligosaccharide breakdown; oligosaccharide catabolism; oligosaccharide degradation
Parent terms: is a oligosaccharide metabolic process; is a carbohydrate catabolic process
Child terms with annotated genes: disaccharide catabolic process (1)
